Transcription factor: MYC (MYC proto-oncogene, bHLH transcription factor) (part 5 of 5)
Species: Homo sapiens
Database: TFLink, small-scale evidence

Targets, continued:
- RBBP4: chromatin immunoprecipitation assay, inferred by curator [GTRD, HTRI, ReMap, TRED]; PMID 29126285, 12747840, 27924024, 17202159, 22900683
- LSM1: chromatin immunoprecipitation assay, inferred by curator [GTRD, ReMap, TRED]; PMID 29126285, 27924024, 17202159
- CTSC: chromatin immunoprecipitation assay, inferred by curator [GTRD, ReMap, TRED]; PMID 29126285, 27924024, 17202159
- IL11RA: chromatin immunoprecipitation assay, inferred by curator [GTRD, HTRI, TRED]; PMID 17202159, 27924024, 12695333, 22900683
- POLD2: chromatin immunoprecipitation assay, inferred by curator [GTRD, HTRI, ReMap, TRED]; PMID 29126285, 12695333, 27924024, 17202159, 22900683
- ATF3: chromatin immunoprecipitation assay, inferred by curator [GTRD, TRRUST]; PMID 29087512, 27924024, 21384303
- ETF1: chromatin immunoprecipitation assay, inferred by curator [GTRD, ReMap, TRED]; PMID 29126285, 27924024, 17202159
- PQBP1: chromatin immunoprecipitation assay, inferred by curator [GTRD, HTRI, ReMap, TRED]; PMID 29126285, 12695333, 27924024, 17202159, 22900683
- PRDX3: chromatin immunoprecipitation assay, inferred by curator [GTRD, ORegAnno, ReMap, TRED, TRRUST]; PMID 29126285, 26578589, 12011429, 27924024, 17202159, 29087512
- SCARB1: chromatin immunoprecipitation assay, inferred by curator [GTRD, ReMap, TFactS_via_DoRothea]; PMID 22761861, 11983916, 29126285, 27924024
- HIF1A: chromatin immunoprecipitation assay, inferred by curator [GTRD, HTRI, ReMap, TRED]; PMID 29126285, 12695333, 27924024, 17202159, 22900683
- MAPK1: chromatin immunoprecipitation assay, inferred by curator [GTRD, ReMap, TRRUST]; PMID 29087512, 29126285, 27924024, 21933022
- PTOV1: chromatin immunoprecipitation assay, inferred by curator [GTRD, ReMap, TRED]; PMID 29126285, 27924024, 17202159
- CHRNB1: chromatin immunoprecipitation assay, inferred by curator [GTRD, HTRI, ReMap, TRED]; PMID 29126285, 12695333, 27924024, 17202159, 22900683
- WT1: chromatin immunoprecipitation assay, inferred by curator [GTRD, HTRI, ReMap, TRED]; PMID 17634147, 29126285, 15286719, 12695333, 27924024, 17202159 and 2 more
- MDH1: chromatin immunoprecipitation assay, inferred by curator [GTRD, ReMap, TRED]; PMID 29126285, 27924024, 17202159
- ETS2: chromatin immunoprecipitation assay, inferred by curator [GTRD, HTRI, ReMap, TRED]; PMID 29126285, 22108824, 12695333, 27924024, 17202159, 22900683
- SNAPC1: chromatin immunoprecipitation assay, inferred by curator [GTRD, ReMap, TRED]; PMID 29126285, 27924024, 17202159
- MAPRE2: chromatin immunoprecipitation assay, inferred by curator [GTRD, ReMap, TRED]; PMID 29126285, 27924024, 17202159
- PDE4C: chromatin immunoprecipitation assay, inferred by curator [GTRD, ReMap, TRED]; PMID 29126285, 27924024, 17202159
- AIFM1: chromatin immunoprecipitation assay, inferred by curator [GTRD, ReMap, TRED]; PMID 29126285, 27924024, 17202159
- DEGS1: chromatin immunoprecipitation assay, inferred by curator [GTRD, TRED]; PMID 27924024, 17202159
- UBE2D3: chromatin immunoprecipitation assay, inferred by curator [GTRD, ReMap, TRED]; PMID 29126285, 27924024, 17202159
- CBS: chromatin immunoprecipitation assay, inferred by curator [GTRD, HTRI, TRED]; PMID 17202159, 27924024, 12695333, 22900683
- SPAST: chromatin immunoprecipitation assay, inferred by curator [GTRD, HTRI, ReMap, TRED]; PMID 29126285, 12747840, 27924024, 17202159, 22900683
- BMP4: chromatin immunoprecipitation assay, inferred by curator [GTRD, HTRI, ReMap, TRED]; PMID 29126285, 12695333, 27924024, 17202159, 22900683
- KPNA3: chromatin immunoprecipitation assay, inferred by curator [GTRD, ReMap, TRED]; PMID 29126285, 27924024, 17202159
- ELK1: chromatin immunoprecipitation assay, inferred by curator [GTRD, HTRI, ReMap, TRED]; PMID 29126285, 12695333, 27924024, 17202159, 22900683
- PCMT1: chromatin immunoprecipitation assay, inferred by curator [GTRD, ReMap, TRED]; PMID 29126285, 27924024, 17202159
- AQR (aquarius intron-binding spliceosomal factor): chromatin immunoprecipitation assay, inferred by curator [GTRD, HTRI, ReMap, TRED]; PMID 29126285, 12747840, 27924024, 17202159, 22900683
- CFLAR: chromatin immunoprecipitation assay, inferred by curator [GTRD, IntAct_via_DoRothEA, ReMap, TRRUST]; PMID 29126285, 24234451, 20348907, 22266862, 27924024, 29087512
- SLC31A1 (solute carrier family 31 member 1): chromatin immunoprecipitation assay, inferred by curator [GTRD, ReMap, TRED]; PMID 29126285, 27924024, 17202159
- IER2: chromatin immunoprecipitation array, chromatin immunoprecipitation assay, inferred by curator [GTRD, HTRI, ReMap, TRED]; PMID 29126285, 27924024, 18414489, 17202159, 22900683
- NFAT5: chromatin immunoprecipitation assay, inferred by curator [GTRD, ReMap, TRED]; PMID 29126285, 27924024, 17202159
- LGALS1: chromatin immunoprecipitation assay, inferred by curator [GTRD, ReMap, TRED]; PMID 29126285, 27924024, 17202159
- CD2AP: chromatin immunoprecipitation assay, inferred by curator [GTRD, ReMap, TRED]; PMID 29126285, 27924024, 17202159
- MFAP1: chromatin immunoprecipitation assay, inferred by curator [GTRD, HTRI, ReMap, TRED]; PMID 29126285, 12747840, 27924024, 17202159, 22900683
- LDHA (lactate dehydrogenase A): chromatin immunoprecipitation assay, inferred by curator [GTRD, IntAct_via_DoRothEA, KEGG_via_DoRothEA, ReMap, TFactS_via_DoRothea, TRED, TRRUST]; PMID 29126285, 24234451, 27899662, 11983916, 11085504, 24951594 and 6 more
- AKR1A1: chromatin immunoprecipitation assay, inferred by curator [GTRD, HTRI, ReMap, TRED]; PMID 29126285, 12695333, 27924024, 17202159, 22900683
- MPHOSPH6: chromatin immunoprecipitation assay, inferred by curator [GTRD, ReMap, TRED]; PMID 29126285, 27924024, 17202159
- RPL10: chromatin immunoprecipitation assay, inferred by curator [GTRD, HTRI, TFactS_via_DoRothea, TRED]; PMID 12695333, 11085504, 22761861, 27924024, 17202159, 22900683
- THBS4: chromatin immunoprecipitation assay, inferred by curator [GTRD, HTRI, ReMap, TRED]; PMID 29126285, 12747840, 27924024, 17202159, 22900683
- UCP1: chromatin immunoprecipitation assay, inferred by curator [GTRD, HTRI, ReMap, TRED]; PMID 29126285, 12695333, 27924024, 17202159, 22900683
- EIF3I (eukaryotic translation initiation factor 3 subunit I): chromatin immunoprecipitation assay, inferred by curator [GTRD, ReMap, TRED]; PMID 29126285, 27924024, 17202159
- COL4A2: chromatin immunoprecipitation assay, inferred by curator [GTRD, ReMap, TRED]; PMID 29126285, 27924024, 17202159
- BLK: chromatin immunoprecipitation assay, inferred by curator [GTRD, HTRI, TRED]; PMID 17202159, 27924024, 12695333, 22900683
- MTHFD1: chromatin immunoprecipitation array, chromatin immunoprecipitation assay, inferred by curator [GTRD, HTRI, ReMap, TFactS_via_DoRothea, TRED]; PMID 12808131, 29126285, 12747840, 22761861, 27924024, 18414489 and 2 more
- FUS: chromatin immunoprecipitation assay, inferred by curator [GTRD, ReMap, TRED]; PMID 29126285, 27924024, 17202159
- PSMD10: chromatin immunoprecipitation assay, inferred by curator [GTRD, ReMap, TRED]; PMID 29126285, 27924024, 17202159
- FOSL1: chromatin immunoprecipitation assay, inferred by curator [GTRD, HTRI, ReMap, TRED]; PMID 29126285, 12695333, 27924024, 17202159, 22900683
- SPAG5: chromatin immunoprecipitation array, chromatin immunoprecipitation assay, inferred by curator [GTRD, HTRI, ReMap, TRED]; PMID 29126285, 27924024, 18414489, 17202159, 22900683
- METTL1: chromatin immunoprecipitation assay, inferred by curator [GTRD, HTRI, ReMap, TFactS_via_DoRothea, TRED]; PMID 29126285, 12747840, 22761861, 27924024, 17202159, 22900683
- ID3: chromatin immunoprecipitation assay, inferred by curator [GTRD, HTRI, ReMap, TRED]; PMID 29126285, 12695333, 27924024, 17202159, 22900683
- SLC26A4: chromatin immunoprecipitation assay, inferred by curator [GTRD, ReMap, TRED]; PMID 29126285, 27924024, 17202159
- AKR1B10 (aldo-keto reductase family 1 member B10): chromatin immunoprecipitation assay, inferred by curator [GTRD, ReMap, TRED]; PMID 29126285, 27924024, 17202159
- BCL2: chromatin immunoprecipitation assay, inferred by curator [GTRD, HTRI, ReMap, TFactS_via_DoRothea, TRED, TRRUST]; PMID 29126285, 18809243, 12695333, 22761861, 17404573, 27924024 and 3 more
- ATXN10: chromatin immunoprecipitation assay, inferred by curator [GTRD, ReMap, TRED]; PMID 29126285, 27924024, 17202159
- ARF1: chromatin immunoprecipitation assay, inferred by curator [GTRD, HTRI, ReMap, TRED]; PMID 29126285, 12695333, 27924024, 17202159, 22900683
- SNRPD3 (small nuclear ribonucleoprotein D3 polypeptide): chromatin immunoprecipitation assay, inferred by curator [GTRD, ReMap, TFactS_via_DoRothea, TRED]; PMID 29126285, 11085504, 22761861, 27924024, 17202159
- TMED10: chromatin immunoprecipitation assay, inferred by curator [GTRD, ReMap, TRED]; PMID 29126285, 27924024, 17202159
- PEX3: chromatin immunoprecipitation assay, inferred by curator [GTRD, HTRI, ReMap, TRED]; PMID 29126285, 12695333, 27924024, 17202159, 22900683
- NR1D1: chromatin immunoprecipitation assay, inferred by curator [GTRD, HTRI, ReMap, TRED]; PMID 29126285, 12695333, 27924024, 17202159, 22900683
- MEIS1: chromatin immunoprecipitation assay, inferred by curator [GTRD, HTRI, ReMap, TRED]; PMID 29126285, 12747840, 27924024, 17202159, 22900683
- GNL3: chromatin immunoprecipitation assay, inferred by curator [GTRD, HTRI, ReMap, TFactS_via_DoRothea, TRED]; PMID 29126285, 12747840, 22761861, 27924024, 17202159, 22900683
- MCCC2 (methylcrotonyl-CoA carboxylase subunit 2): chromatin immunoprecipitation assay, inferred by curator [GTRD, ReMap, TRED]; PMID 29126285, 27924024, 17202159
- NUP88: chromatin immunoprecipitation assay, inferred by curator [GTRD, ReMap, TRED]; PMID 29126285, 27924024, 17202159
- TGFB2: chromatin immunoprecipitation assay, inferred by curator [GTRD, HTRI, ReMap, TRED]; PMID 29126285, 12695333, 27924024, 17202159, 22900683
- MPO: chromatin immunoprecipitation assay, inferred by curator [GTRD, HTRI, ReMap, TRED]; PMID 29126285, 12695333, 27924024, 17202159, 22900683
- LAMC1: chromatin immunoprecipitation assay, inferred by curator [GTRD, ReMap, TRED]; PMID 29126285, 27924024, 17202159
- ALG5: chromatin immunoprecipitation assay, inferred by curator [GTRD, HTRI, ReMap, TRED]; PMID 29126285, 12747840, 27924024, 17202159, 22900683
- NCBP2: chromatin immunoprecipitation assay, inferred by curator [GTRD, ReMap, TRED]; PMID 29126285, 27924024, 17202159
- PLA2G4A: chromatin immunoprecipitation assay, inferred by curator [GTRD, HTRI, ReMap, TRED]; PMID 29126285, 12695333, 27924024, 17202159, 22900683
- RPS16: chromatin immunoprecipitation assay, inferred by curator [GTRD, HTRI, ReMap, TFactS_via_DoRothea, TRED]; PMID 29126285, 12747840, 11085504, 22761861, 27924024, 17202159 and 1 more
- NID1: chromatin immunoprecipitation assay, inferred by curator [GTRD, HTRI, ReMap, TRED]; PMID 29126285, 12695333, 27924024, 17202159, 22900683
- FANCA: chromatin immunoprecipitation assay, inferred by curator [GTRD, ReMap, TRED]; PMID 29126285, 27924024, 17202159
- PIK3C3: chromatin immunoprecipitation assay, inferred by curator [GTRD, HTRI, ReMap, TRED]; PMID 29126285, 12747840, 27924024, 17202159, 22900683
- USP4: chromatin immunoprecipitation assay, inferred by curator [GTRD, ReMap, TRED]; PMID 29126285, 27924024, 17202159
- INSM1: chromatin immunoprecipitation assay, inferred by curator [GTRD, HTRI, ReMap, TRED]; PMID 29126285, 12695333, 27924024, 17202159, 22900683
- IFI30: chromatin immunoprecipitation assay, inferred by curator [GTRD, ReMap, TRED]; PMID 29126285, 27924024, 17202159
- RBM39: chromatin immunoprecipitation assay, inferred by curator [GTRD, HTRI, ReMap, TRED]; PMID 29126285, 12747840, 27924024, 17202159, 22900683
- CLCN6: chromatin immunoprecipitation assay, inferred by curator [GTRD, HTRI, ReMap, TRED]; PMID 29126285, 12695333, 27924024, 17202159, 22900683
- C9orf43: chromatin immunoprecipitation assay, inferred by curator [GTRD, HTRI, ReMap, TRED]; PMID 29126285, 12747840, 27924024, 17202159, 22900683
- NDUFB3: chromatin immunoprecipitation assay, inferred by curator [GTRD, ReMap, TRED]; PMID 29126285, 27924024, 17202159
- CBX3: chromatin immunoprecipitation assay, inferred by curator [GTRD, HTRI, ReMap, TFactS_via_DoRothea, TRED]; PMID 29126285, 12747840, 22761861, 27924024, 17202159, 22900683
- CASP8: chromatin immunoprecipitation assay, inferred by curator [GTRD, HTRI, ReMap, TRED]; PMID 29126285, 12695333, 27924024, 17202159, 22900683
- RPL15: chromatin immunoprecipitation array, chromatin immunoprecipitation assay, inferred by curator [GTRD, HTRI, ReMap, TRED]; PMID 29126285, 27924024, 18414489, 17202159, 22900683
- CBX5 (chromobox 5): chromatin immunoprecipitation assay, inferred by curator [GTRD, HTRI, ReMap, TRED]; PMID 29126285, 12747840, 27924024, 17202159, 22900683
- CXXC1: chromatin immunoprecipitation assay, inferred by curator [GTRD, HTRI, ReMap, TRED]; PMID 29126285, 12747840, 27924024, 17202159, 22900683
- RPS27A: chromatin immunoprecipitation assay, inferred by curator [GTRD, ReMap, TRED]; PMID 29126285, 27924024, 17202159
- POLDIP2: chromatin immunoprecipitation array, chromatin immunoprecipitation assay, inferred by curator [GTRD, HTRI, ReMap, TRED]; PMID 29126285, 27924024, 18414489, 17202159, 22900683
- MYBL2: chromatin immunoprecipitation assay, inferred by curator [GTRD, HTRI, ReMap, TRED]; PMID 29126285, 12695333, 27924024, 17202159, 22900683
- ADCY9: chromatin immunoprecipitation assay, inferred by curator [GTRD, HTRI, ReMap, TRED]; PMID 29126285, 12747840, 27924024, 17202159, 22900683
- PMAIP1: chromatin immunoprecipitation assay, inferred by curator [GTRD, ReMap, TFactS_via_DoRothea, TRRUST]; PMID 29126285, 18042711, 22761861, 27924024, 29087512, 22216287
- ST3GAL3 (ST3 beta-galactoside alpha-2,3-sialyltransferase 3): chromatin immunoprecipitation assay, inferred by curator [GTRD, ReMap, TRRUST]; PMID 29087512, 29126285, 27924024, 22547830
- SNRPB: chromatin immunoprecipitation assay, inferred by curator [GTRD, HTRI, ReMap, TFactS_via_DoRothea, TRED]; PMID 29126285, 12747840, 22761861, 27924024, 17202159, 22900683
- NHERF2: chromatin immunoprecipitation assay, inferred by curator [GTRD, HTRI, ReMap, TRED]; PMID 29126285, 12695333, 27924024, 17202159, 22900683
- CLINT1: chromatin immunoprecipitation assay, inferred by curator [GTRD, HTRI, ReMap, TRED]; PMID 29126285, 12747840, 27924024, 17202159, 22900683
- CCT3: chromatin immunoprecipitation assay, inferred by curator [GTRD, ReMap, TFactS_via_DoRothea]; PMID 22761861, 11983916, 29126285, 27924024
- LAIR2: chromatin immunoprecipitation assay, inferred by curator [GTRD, HTRI, TRED]; PMID 17202159, 12747840, 27924024, 22900683
- IPO7: chromatin immunoprecipitation assay, inferred by curator [GTRD, ReMap, TRRUST]; PMID 29087512, 22284678, 29126285, 27924024
- ENO1: chromatin immunoprecipitation assay, inferred by curator [GTRD, HTRI, ReMap, TFactS_via_DoRothea, TRED]; PMID 29126285, 1451920411085504, 12695333, 11085504, 22761861, 1451920411983916 and 3 more
- ARF4: chromatin immunoprecipitation assay, inferred by curator [GTRD, HTRI, ReMap, TRED]; PMID 29126285, 12695333, 27924024, 17202159, 22900683
- CXCR4: chromatin immunoprecipitation assay, inferred by curator [GTRD, ReMap, TRED, TRRUST]; PMID 29126285, 27924024, 10229837, 17202159, 29087512
- ARFIP2: chromatin immunoprecipitation assay, inferred by curator [GTRD, ReMap, TRED]; PMID 29126285, 27924024, 17202159
- CD63: chromatin immunoprecipitation assay, inferred by curator [GTRD, HTRI, ReMap, TRED]; PMID 29126285, 12695333, 27924024, 17202159, 22900683
- MYCL: chromatin immunoprecipitation assay, inferred by curator [GTRD, HTRI, ReMap, TRED]; PMID 29126285, 12695333, 27924024, 17202159, 22900683
- ACTR3: chromatin immunoprecipitation assay, inferred by curator [GTRD, ReMap, TRED]; PMID 29126285, 27924024, 17202159
- CDKN2A: chromatin immunoprecipitation assay, inferred by curator [GTRD, ReMap, TFactS_via_DoRothea]; PMID 11062467, 22761861, 29126285, 27924024
- CCT5: chromatin immunoprecipitation assay, inferred by curator [GTRD, HTRI, ReMap, TFactS_via_DoRothea, TRED]; PMID 29126285, 12747840, 22761861, 27924024, 17202159, 22900683
- CCDC6: chromatin immunoprecipitation assay, inferred by curator [GTRD, ReMap, TRED]; PMID 29126285, 27924024, 17202159
- SERPINE2: chromatin immunoprecipitation assay, inferred by curator [GTRD, ReMap, TRED]; PMID 29126285, 27924024, 17202159
- HLA-F: chromatin immunoprecipitation assay, inferred by curator [GTRD, TRED, TRRUST]; PMID 8206526, 17202159, 29087512, 27924024
- RIDA: chromatin immunoprecipitation assay, inferred by curator [GTRD, HTRI, ReMap, TRED]; PMID 29126285, 12695333, 27924024, 17202159, 22900683
- TRIM24: chromatin immunoprecipitation assay, inferred by curator [GTRD, ReMap, TRED]; PMID 29126285, 27924024, 17202159
- HSPD1: chromatin immunoprecipitation assay, inferred by curator [GTRD, HTRI, ReMap, TFactS_via_DoRothea, TRED]; PMID 29126285, 11983916, 12695333, 11085504, 22761861, 27924024 and 3 more
- RPL19 (ribosomal protein L19): chromatin immunoprecipitation assay, inferred by curator [GTRD, HTRI, ReMap, TFactS_via_DoRothea, TRED]; PMID 29126285, 12695333, 11085504, 22761861, 27924024, 17202159 and 1 more
- YBX1: chromatin immunoprecipitation array, chromatin immunoprecipitation assay, inferred by curator [FANTOM4_via_DoRothEA, GTRD, HTRI, ReMap]; PMID 29126285, 20211142, 27924024, 18414489, 12080043, 22900683
- DMTF1: chromatin immunoprecipitation assay, inferred by curator [GTRD, ReMap, TRED]; PMID 29126285, 27924024, 17202159
- M6PR: chromatin immunoprecipitation assay, inferred by curator [GTRD, ReMap, TRED]; PMID 29126285, 27924024, 17202159
- AHCYL1: chromatin immunoprecipitation assay, inferred by curator [GTRD, ReMap, TRED]; PMID 29126285, 27924024, 17202159
- ACP3: chromatin immunoprecipitation assay, inferred by curator [GTRD, HTRI, ReMap, TRED]; PMID 29126285, 12695333, 27924024, 17202159, 22900683
- NOP56: chromatin immunoprecipitation assay, inferred by curator [GTRD, ReMap, TFactS_via_DoRothea]; PMID 22761861, 11983916, 29126285, 27924024
- CDC34: chromatin immunoprecipitation assay, inferred by curator [GTRD, ReMap, TRRUST]; PMID 29126285, 29087512, 21252116, 27924024
- DDX1: chromatin immunoprecipitation assay, inferred by curator [GTRD, ReMap, TRED]; PMID 29126285, 27924024, 17202159
- USP11: chromatin immunoprecipitation assay, inferred by curator [GTRD, ReMap, TRED]; PMID 29126285, 27924024, 17202159
- ACADM: chromatin immunoprecipitation assay, inferred by curator [GTRD, HTRI, ReMap, TRED]; PMID 29126285, 12695333, 27924024, 17202159, 22900683
- RFC2: chromatin immunoprecipitation assay, inferred by curator [GTRD, HTRI, ReMap, TFactS_via_DoRothea, TRED]; PMID 29126285, 12747840, 22761861, 27924024, 17202159, 22900683
- MMP15: chromatin immunoprecipitation assay, inferred by curator [GTRD, ReMap, TRED]; PMID 29126285, 27924024, 17202159
- DCAF11: chromatin immunoprecipitation assay, inferred by curator [GTRD, ReMap, TRED]; PMID 29126285, 27924024, 17202159
- HLA-G: chromatin immunoprecipitation assay, inferred by curator [GTRD, TRRUST]; PMID 8206526, 29087512, 27924024
- UCP3: chromatin immunoprecipitation assay, inferred by curator [GTRD, HTRI, ReMap, TRED]; PMID 29126285, 12695333, 27924024, 17202159, 22900683
- SP3: chromatin immunoprecipitation assay, inferred by curator [GTRD, ReMap, TFactS_via_DoRothea]; PMID 29126285, 11085504, 22761861, 18342022, 27924024
- CYBA: chromatin immunoprecipitation assay, inferred by curator [GTRD, ReMap, TRED]; PMID 29126285, 27924024, 17202159
- DMAC2L: chromatin immunoprecipitation assay, inferred by curator [GTRD, HTRI, ReMap, TRED]; PMID 29126285, 12747840, 27924024, 17202159, 22900683
- B4GALNT2: chromatin immunoprecipitation assay, inferred by curator [GTRD, ReMap, TRED]; PMID 29126285, 27924024, 17202159
- TUBG2: chromatin immunoprecipitation assay, inferred by curator [GTRD, HTRI, ReMap, TRED]; PMID 29126285, 12747840, 27924024, 17202159, 22900683
- CPSF1: chromatin immunoprecipitation assay, inferred by curator [GTRD, ReMap, TRED]; PMID 29126285, 27924024, 17202159
- MSH2: chromatin immunoprecipitation assay, inferred by curator [GTRD, ReMap, TFactS_via_DoRothea, TRED]; PMID 12808131, 29126285, 11983916, 22761861, 27924024, 17202159
- CD33: chromatin immunoprecipitation assay, inferred by curator [GTRD, ReMap, TRRUST]; PMID 19259613, 29087512, 29126285, 27924024
- RPS20: chromatin immunoprecipitation assay, inferred by curator [GTRD, ReMap, TFactS_via_DoRothea, TRED]; PMID 12808131, 29126285, 11085504, 22761861, 27924024, 17202159
- KCNH4: chromatin immunoprecipitation assay, inferred by curator [GTRD, ReMap, TRED]; PMID 29126285, 27924024, 17202159
- GABARAP: chromatin immunoprecipitation assay, inferred by curator [GTRD, ReMap, TRED]; PMID 29126285, 27924024, 17202159
- VCP: chromatin immunoprecipitation assay, inferred by curator [GTRD, TRED]; PMID 27924024, 17202159
- SNRPA: chromatin immunoprecipitation assay, inferred by curator [GTRD, ReMap, TRED]; PMID 29126285, 27924024, 17202159
- TTLL3: chromatin immunoprecipitation assay, inferred by curator [GTRD, ReMap, TRED]; PMID 29126285, 27924024, 17202159
- MAN2A1: chromatin immunoprecipitation assay, inferred by curator [GTRD, ReMap, TRED]; PMID 29126285, 27924024, 17202159
- CDC16: chromatin immunoprecipitation assay, inferred by curator [GTRD, ReMap, TRED]; PMID 29126285, 27924024, 17202159
- SRPRA: chromatin immunoprecipitation assay, inferred by curator [GTRD, ReMap, TRED]; PMID 29126285, 27924024, 17202159
- RPL32: chromatin immunoprecipitation assay, inferred by curator [GTRD, ReMap, TFactS_via_DoRothea, TRED]; PMID 29126285, 11983916, 11085504, 22761861, 27924024, 17202159
- TP73: chromatin immunoprecipitation assay, inferred by curator [GTRD, ReMap, TRRUST]; PMID 11115495, 29087512, 29126285, 27924024
- TRIB1: chromatin immunoprecipitation assay, inferred by curator [GTRD, ReMap, TRED]; PMID 29126285, 27924024, 17202159
- H2AZ1: chromatin immunoprecipitation array, chromatin immunoprecipitation assay, inferred by curator [GTRD, HTRI, ReMap, TFactS_via_DoRothea, TRED]; PMID 29126285, 12695333, 11085504, 22761861, 27924024, 18414489 and 2 more
- PRODH: inferred by curator [TRRUST]; PMID 29087512, 22615405
- LMNB2: chromatin immunoprecipitation assay, inferred by curator [GTRD, ReMap, TRED]; PMID 29126285, 27924024, 17202159
- MME: chromatin immunoprecipitation assay, inferred by curator [GTRD, TRRUST]; PMID 27924024, 29087512, 11519042
- DDX5: chromatin immunoprecipitation assay, inferred by curator [GTRD, TFactS_via_DoRothea, TRED]; PMID 11085504, 22761861, 17202159, 27924024
- FRY: chromatin immunoprecipitation assay, inferred by curator [GTRD, ReMap, TRED]; PMID 29126285, 27924024, 17202159
- TPM1 (tropomyosin 1): chromatin immunoprecipitation assay, inferred by curator [GTRD, ReMap, TFactS_via_DoRothea]; PMID 29126285, 11085504, 22761861, 27924024, 14519204
- ITGB1: chromatin immunoprecipitation assay, inferred by curator [GTRD, HTRI, ReMap, TRED]; PMID 29126285, 12695333, 27924024, 17202159, 22900683
- VAPA: chromatin immunoprecipitation assay, inferred by curator [GTRD, ReMap, TRED]; PMID 29126285, 27924024, 17202159
- PHB2: chromatin immunoprecipitation assay, inferred by curator [GTRD, ReMap, TRED]; PMID 29126285, 27924024, 17202159
- HSPH1: chromatin immunoprecipitation assay, inferred by curator [GTRD, ReMap, TFactS_via_DoRothea]; PMID 22761861, 11983916, 29126285, 27924024
- TSC2: chromatin immunoprecipitation assay, inferred by curator [GTRD, HTRI, ReMap, TRED]; PMID 29126285, 12695333, 27924024, 17202159, 22900683
- CNPY2: chromatin immunoprecipitation assay, inferred by curator [GTRD, ReMap, TRED]; PMID 29126285, 27924024, 17202159
- GC: inferred by curator [TRED]; PMID 17202159
- HSPA8: chromatin immunoprecipitation assay, inferred by curator [GTRD, HTRI, ReMap, TFactS_via_DoRothea, TRED]; PMID 29126285, 11983916, 12695333, 22761861, 27924024, 17202159 and 1 more
- PTGES3: chromatin immunoprecipitation assay, inferred by curator [GTRD, ReMap, TRED]; PMID 29126285, 27924024, 17202159
- MDM2: chromatin immunoprecipitation assay, inferred by curator [GTRD, HTRI, ReMap, TRED]; PMID 29126285, 12695333, 27924024, 17202159, 22900683
- XPO1: chromatin immunoprecipitation assay, inferred by curator [GTRD, ReMap, TRRUST]; PMID 29087512, 22284678, 29126285, 27924024
- CSTF3: chromatin immunoprecipitation assay, inferred by curator [GTRD, TRED]; PMID 27924024, 17202159
- USO1: chromatin immunoprecipitation assay, inferred by curator [GTRD, ReMap, TRED]; PMID 29126285, 27924024, 17202159
- LAMP1: chromatin immunoprecipitation assay, inferred by curator [GTRD, ReMap, TFactS_via_DoRothea, TRED]; PMID 29126285, 11085504, 22761861, 27924024, 17202159
- DDX18 (DEAD-box helicase 18): chromatin immunoprecipitation assay, inferred by curator [DoRothEA, GTRD, HTRI, ReMap, TFactS_via_DoRothea, TRED, TRRUST]; PMID 29126285, 31340985, 12747840, 22761861, 27924024, 17202159 and 4 more
- DAXX (death domain associated protein): chromatin immunoprecipitation assay, inferred by curator [GTRD, ReMap, TRED]; PMID 29126285, 27924024, 17202159
- MANF: chromatin immunoprecipitation assay, inferred by curator [GTRD, ReMap, TRED]; PMID 29126285, 27924024, 17202159
